Set: GOBP_OSTEOCLAST_PROLIFERATION
Species: Homo sapiens
Database: MSigDB 2026.2.Hs, GO biological process
Description: osteoclast proliferation
Exact source: GO:0002158

Members (7):
- NMBR (neuromedin B receptor)
- OCSTAMP (osteoclast stimulatory transmembrane protein)
- NMB (neuromedin B)
- PHF7 (PHD finger protein 7)
- NPR3 (natriuretic peptide receptor 3)
- TNFAIP3 (TNF alpha induced protein 3)
- GREM1 (gremlin 1, DAN family BMP antagonist)
